decreased total lung capacity
Mus musculus, Mouse Genome Informatics, Mammalian Phenotype annotations of single-gene genotypes

reduced volume of air contained in the lungs at the end of maximal inspiration

Identifier: MP:0010938
Parent terms: is a abnormal total lung capacity

Genes whose perturbation gives this phenotype (2):
- Sftpb (surfactant associated protein B): Sftpb<tm1Jaw>/Sftpb<+> PMID:10502556
- Ednra (endothelin receptor type A): Ednra<m1Mhda>/Ednra<m1Mhda> PMID:27671791
